Phenotype: negative regulation of hematopoietic stem cell differentiation
Species: Danio rerio
Database: ZFIN single-gene phenotypes, by affected structure or process
Description: Any process that stops, prevents or reduces the frequency, rate or extent of hematopoietic stem cell differentiation.
Identifier: GO:1902037
Synonyms: down regulation of haematopoietic stem cell differentiation; down regulation of haemopoietic stem cell differentiation; down regulation of hematopoietic stem cell differentiation; down regulation of hemopoietic stem cell differentiation; down-regulation of haematopoietic stem cell differentiation; down-regulation of haemopoietic stem cell differentiation
Parent terms: is a negative regulation of hematopoietic progenitor cell differentiation; is a regulation of hematopoietic stem cell differentiation; is a negative regulation of stem cell differentiation
Regulates: negatively regulates hematopoietic stem cell differentiation
Aspect: biological process

Genes whose perturbation gives this phenotype (1):
- ackr5 (atypical chemokine receptor 5): (decreased occurrence) ackr5<bns289/bns289>; la2Tg; s896Tg ZDB-PUB-200825-9
